GO term: embryonic digestive tract morphogenesis
Species: Sus scrofa
Database: Gene Ontology annotations
Description: The process in which the anatomical structures of the digestive tract are generated and organized during embryonic development. The digestive tract is the anatomical structure through which food passes and is processed.
Identifier: GO:0048557
Parent terms: is a embryonic organ morphogenesis; part of digestive tract morphogenesis; part of embryonic digestive tract development
Child terms with annotated genes: embryonic ectodermal digestive tract morphogenesis (1)
Aspect: biological process
Evidence codes: IEA electronic annotation; ISS sequence or structural similarity

Genes annotated directly (3):
- ID2 (inhibitor of DNA binding 2): involved in, ISS; IEA
- SOX11 (SRY-box transcription factor 11): involved in, ISS; IEA
- TCF21 (transcription factor 21): involved in, ISS

Genes annotated directly: involved in, IEA (4):
FOXF1 PDGFRA NIPBL SIX2
